Organism: Mus musculus
Source: miEAA, GO Annotations indirect mature

microRNAs (72):
mmu-miR-34b-5p, mmu-miR-712-5p, mmu-miR-690, mmu-miR-543-3p, mmu-miR-339-5p, mmu-miR-199a-3p, mmu-miR-434-3p, mmu-miR-181b-5p, mmu-miR-3082-5p, mmu-miR-324-3p, mmu-miR-448-5p, mmu-miR-185-5p, mmu-miR-3102-5p, mmu-miR-340-5p, mmu-miR-1912-3p, mmu-miR-27a-3p, mmu-miR-1199-5p, mmu-miR-30a-5p, mmu-miR-19b-3p, mmu-miR-10b-5p, mmu-miR-669a-3p, mmu-miR-30e-5p, mmu-miR-669e-5p, mmu-miR-362-3p, mmu-miR-466f-3p,
mmu-miR-590-3p, mmu-miR-7a-5p, mmu-miR-706, mmu-miR-26a-5p, mmu-miR-431-5p, mmu-miR-24-3p, mmu-miR-203-5p, mmu-miR-466i-3p, mmu-miR-344e-3p, mmu-miR-205-5p, mmu-miR-181d-5p, mmu-miR-181c-5p, mmu-miR-377-3p, mmu-miR-10a-5p, mmu-miR-665-3p, mmu-miR-210-3p, mmu-miR-1948-3p, mmu-miR-452-3p, mmu-miR-136-5p, mmu-miR-295-5p, mmu-miR-9-5p, mmu-miR-709, mmu-miR-669o-3p, mmu-miR-30c-5p, mmu-miR-294-5p,
mmu-miR-1894-5p, mmu-miR-17-5p, mmu-miR-669a-3-3p, mmu-miR-101a-3p, mmu-miR-323-5p, mmu-miR-329-3p, mmu-miR-200a-3p, mmu-miR-669f-3p, mmu-miR-15a-5p, mmu-miR-425-5p, mmu-miR-291a-3p, mmu-miR-802-5p, mmu-miR-2183, mmu-miR-344d-3p, mmu-miR-410-3p, mmu-miR-298-5p, mmu-miR-5101, mmu-miR-181a-5p, mmu-miR-223-3p, mmu-miR-126a-5p, mmu-miR-680, mmu-miR-30b-5p

microRNA set: hindbrain development (GO:0030902)
